Organism: Homo sapiens
Source: Human Protein Atlas

Genes (571):
IFT52 PGRMC2 BECN1 TMEM116 EMC6 HMGN4 RWDD4 NELFE NDUFAB1 PPM1G PHB1 PARS2 HSPA8 DNAJB11 IPO11 MAPK1IP1L RAB5IF UQCC2 CSTB CZIB SLC49A4 ZC3HC1 ADI1 ATR PRDX4
DPAGT1 STARD7 CANX NDUFA13 HARS2 PGM1 HMGCL SDHC DLAT ALDH9A1 TMEM208 COMMD8 DPM3 MAPDA ACTR3 C1GALT1C1 NUDT14 DNAJC19 SRPRA PPT1 STOML2 PSMA6 SUMF2 CMC1 POP5
DDOST ZNHIT2 OSGEP HSPA9 IFT20 ENSG00000249590 QARS1 CHCHD2 SLC35B1 SMARCA1 TXNRD1 NDUFC2 HM13 STT3B TM2D1 MOSPD1 SARAF STT3A VCP AURKAIP1 CDC16 TVP23B CDC50A PTRHD1 ARF4
SYS1 RPA3 CTSA IDE BTG3 DR1 ATP5PO GPAA1 JAGN1 RPS4Y1 ATP6V0E1 GLA ZBTB33 MLX EIF4A1 DPM1 RSU1 TNPO1 PIGX LARS1 VDAC2 IRAK4 ZMPSTE24 ATP5F1E MRPL47
ACAT1 QNG1 DPP7 UBA1 VPS29 SNRPB2 PIGS NANS DARS1 SNRPC HNRNPH2 ACY1 CPXM2 RAB8A TSNAX COMMD4 EMC3 UPRT ALG5 SLC15A4 FANCF PSMA2 DDX3X CNPY2 NT5C2
TIMM23 AKR7A2 NDUFB3 HSP90B1 SPCS1 CREM IGF2R SUCLG1 SND1 CD164 RPN1 ROMO1 RUVBL2 BORCS7 AUP1 MRPS27 ITGB3BP FAM114A2 BUD31 UQCR10 NEK9 NPC2 COPB2 GTF2F2 TUBA1C
CHID1 SLC39A9 DHRS1 BUD23 BANF2 CHUK LYRM1 MBNL3 PCGF5 APRT MAN1B1 FH MANF AMTN EIF6 SURF4 LRRC42 EFL1 PUDP EBPL CAPRIN1 TANK PTPRZ1 GLMP RGS2
TSPAN31 SLC25A3 TXNDC12 VPS52 PPCS HSPA5 CEP120 CMTR2 ATG4A NDUFA2 NAA50 SDHD DHX32 CKAP4 DHRS7B ARPC3 KANSL3 RANGRF IDH1 TOR3A EMC7 COX16 SRI PIGO KRTCAP2
OST4 TMEM60 METTL1 RAB8B TOMM6 RABL3 TMEM14B DNAJB9 GPX4 NDUFS8 YIF1A FUCA1 GPN1 ATPAF1 LDAH FAABTP WARS2 HSPE1-MOB4 IMP3 ARHGAP6 LSM1 BAG6 TMEM147 NIP7 LAMTOR5
TXNDC17 BARX2 RCN1 C9orf78 SYNJ2BP-COX16 IPO4 TFG RPS27L LRRC34 PPIB TM2D2 M6PR ELP2 C8orf76 COPZ1 APOC1 PLPBP MRPL13 RPUSD4 NDUFB1 NDUFB11 FAM229B GOLPH3 SDCBP RNF7
TMED1 TSPAN3 TMEM243 SKP1 DDX1 MRPL14 CCT5 SELENOS EXT2 SLX4IP MRPS7 CHKB COX8A ISCA2 ARL1 PLGRKT MAK16 PTCD2 PEX39 HSPA4 NBN TUFM MRPS16 MRPS18A VPS25
PIP4P2 TPP1 TAX1BP1 PPID CCT2 GNS NDUFB2 ADH5 NT5DC1 OXSM SCO1 LAMTOR2 HLA-DMB TM7SF2 NDUFS2 MBOAT2 PARK7 HSD17B12 EIF3K UFC1 GET1 DCAF13 BET1 EOLA1 XPOT
COX14 GTPBP4 NUBP1 SMIM20 TMX2 PRELID3B C12orf57 TMCO1 DOCK11 CTSF ADAMTS12 TMEM187 MRPL20 PPIL1 TMBIM4 TMA7 GLO1 DKC1 SCP2 PSMC1 MRPL54 AMT ACAD8 GNG10 SRP9
CD302 DNAJC25-GNG10 NDUFS6 PSMB1 DDX47 KDELR2 EDEM3 CCT7 CTR9 APEX1 CCDC80 RCBTB2 SEC61G PCNX4 AIFM1 PARL NME2 CLPTM1L ATF6 UGCG MRPL53 PMPCB DNAJC3 ATP2C1 MRPL36
PSMB3 CDV3 CFAP68 EMD RRM2B HAUS1 SRSF7 USP9X LSM10 SCRN2 SEC13 PDZD11 SELENOM COX15 CTSZ HLA-DQA1 CTSD COX7A2 ARL2BP TRAPPC4 SPG21 EXOC5 HSBP1 IGHV7-4-1 ENSG00000257411
INTS9 ATP5PF NDUFS3 STX2 NIPSNAP2 RBIS AZI2 MMGT1 LAPTM4A XIAP PSMD9 TMED5 OSBP MTCH2 EMG1 SRSF3 YME1L1 NDUFB4 SOAT1 PSMC2 RDH14 ETFA LYPLAL1 WDR1 ACBD3
HEXB SELENOK MYL12A ASAH1 PGGT1B RPN2 PMPCA MIMS1 SYAP1 PLRG1 XBP1 PDIA3 COX7C MYDGF IARS2 ERH TXNDC15 FIG4 MPDU1 C1QBP NBEAL1 OSTM1 SDF2L1 PIGF SDF2
ENSG00000283761 ECHS1 MRM2 TMEM14C STMP1 CUTA RNASEK ZNF229 SDHB TRAPPC3 YIPF1 GALNT1 MYL12B DARS2 PSAP GTF2E1 MAGOH HAGHL ENO1 GORAB UQCRB ENY2 SEC61B CRYZ CCT6A
MCCC2 ACTR8 COMMD10 PIGV BZW1 SAT2 DPH5 ETF1 TM9SF2 ATP5PD HADH DAD1 ENSG00000260170 LAPTM4B SLC25A30 XRCC6 KPNB1 PRDX3 SRSF2 SRP54 EIF3I ALKBH7 TCTN3 PIGB MRPS33
COX7B EIF4E GNPDA1 TMEM186 MRPL3 AKR1A1 PTPMT1 PRKRA SSR4 NMB GTF3C6 CALR RAB1A ATRAID NAA20 MMADHC HLA-DRB1 NAXE CCDC90B MACROH2A1 COQ6 NDUFA1 PSMA3 ANXA5 TMED2
DNAJC13 SMG8 OSTC SELENOF SDC2 UBL5 SEPHS2 RAN GSAP NSMCE1 XRCC4 ARL5A TIMM8B ABCC1 DNAJA1 DDX21 MRPL40 GRSF1 FAM162A PET100 CCDC160 ZWILCH TMEM205 ABCC4 DDX19A
ILF2 YIPF5 SMIM30 ODC1 ECI2 NIPA2 MRPL58 ITM2B GFPT1 USP39 SLC22A5 GLB1 RAB18 SWI5 PPA2 SIVA1 KARS1 SLC35A2 GANAB COMMD6 SEC24A INTS12 SLC66A3 COPS6 SAR1A
GAR1 MRPL34 CNIH1 TMEM167B PDHB UROD TMEM245 NDUFAF1 TRAM1 ESD SLC37A4 DNTTIP1 NDUFA7 PDIA6 SELENOT MRPS35 RNF185 DIABLO NOP10 PPP1CB AMFR

Gene class: Brain expression cluster 21: Non-specific - Metabolism
